Organism: Gallus gallus
Source: miEAA, miRBase Chromosomes precursor

microRNAs (1):
gga-mir-6619

microRNA set: KQ759536.1
